Gene set: Secondary Biliary Cholangitis
Species: Homo sapiens
Database: Harmonizome dataset DisGeNET Gene-Disease Associations
Link: https://www.disgenet.org/browser/0/1/0/C0238065
Set type: disease
Association: gene-disease associations curated from genetic association studies
Measurement: genetic association by data aggregation from genome-wide association and other genetic association studies

Genes (42):
NSA2 CXCL9 CLEC16A ALB STAT4 LOXL2 CDH5 CD3D CYGB SLC51A NFE2L2 ICAM3 ABCC2 NOS3 KRT7 HIF1A SLC4A2 ABCB4 IGFBP1 CXCR5 RELA KEAP1 SLC51B DENND1B IL12B
MMEL1 MAPK14 LOX NFKB1 IL12A SPIB ABCG2 CCL5 TGFB1 CD80 TYK2 CXCL10 NOS2 TNFRSF1A UBD ENTPD2 IL7R
